Relations of Homo sapiens KRT85 in curated interaction databases, through Pathway Commons

KRT85 interacts with ALOX12 (HPRD) [PMID 10727209]; ATG10 (BioGRID) [PMID 20562859]; ATG3 (BioGRID) [PMID 20562859]; CDC20 (IntAct/BioGRID) [PMID 17353931]; CDC25B (IntAct/BioGRID) [PMID 17353931]; CDK12 (IntAct) [PMID 17353931]; CFTR (IntAct) [PMID 31324722]; CLIC3 (IntAct/BioGRID) [PMID 32296183]; CREB5 (IntAct/BioGRID) [PMID 32296183]; CUL3 (IntAct/BioGRID) [PMID 21145461]; CUL4A (BioGRID) [PMID 32235678]; CUL4B (IntAct/BioGRID) [PMID 21145461]; CYSRT1 (IntAct/BioGRID) [PMID 32296183]; DDX24 (BioGRID) [PMID 35864588]; DLG3 (IntAct/BioGRID) [PMID 17353931]; EPS15 (BioGRID) [PMID 19380743]; ESR2 (IntAct) [PMID 25604459]; FHIP1A (IntAct) [PMID 34882091]; FHIP2B (IntAct) [PMID 34882091]; GABARAP (IntAct) [PMID 20562859]; GABARAPL2 (IntAct) [PMID 20562859]; GNE (IntAct/BioGRID) [PMID 32296183]; GRB2 (BioGRID) [PMID 19380743]; HAPLN2 (IntAct/BioGRID) [PMID 32296183]; IKZF1 (BioGRID) [PMID 35583604].
KRT85 interacts with IKZF3 (BioGRID) [PMID 35583604]; KLHL38 (IntAct/BioGRID) [PMID 32296183]; KRT15 (IntAct/BioGRID) [PMID 32296183]; KRT16 (IntAct/BioGRID) [PMID 32296183]; KRT19 (IntAct/BioGRID) [PMID 32296183]; KRT25 (IntAct/BioGRID) [PMID 32296183]; KRT26 (IntAct/BioGRID) [PMID 32296183]; KRT27 (IntAct/BioGRID) [PMID 32296183]; KRT31 (IntAct/BioGRID) [PMID 32296183]; KRT33B (IntAct/BioGRID) [PMID 32296183]; KRT34 (IntAct/BioGRID) [PMID 32296183]; KRT35 (IntAct/BioGRID) [PMID 32296183]; KRT36 (IntAct/BioGRID) [PMID 32296183]; KRT37 (IntAct/BioGRID) [PMID 32296183]; KRT38 (IntAct/BioGRID) [PMID 32296183]; KRT39 (IntAct/BioGRID) [PMID 32296183]; KRT40 (IntAct/BioGRID) [PMID 32296183]; LHX8 (IntAct/BioGRID) [PMID 32296183]; LYAR (IntAct/BioGRID) [PMID 17353931]; MLST8 (IntAct/BioGRID) [PMID 20562859]; MYO10 (BioGRID) [PMID 36861887]; NHLRC2 (BioGRID) [PMID 31594818]; NLRP7 (BioGRID) [PMID 33838681]; OTUD4 (IntAct/BioGRID) [PMID 19615732]; OTX1 (IntAct/BioGRID) [PMID 32296183].
KRT85 interacts with PLEKHB2 (IntAct/BioGRID) [PMID 17353931]; PPP2R2B (IntAct) [PMID 19156129]; PRPF8 (BioGRID) [PMID 28515276]; RAB24 (IntAct) [PMID 20562859]; RC3H1 (BioGRID) [PMID 30209976]; RC3H2 (BioGRID) [PMID 30209976]; TAB2 (IntAct/BioGRID) [PMID 32296183]; TWF2 (IntAct/BioGRID) [PMID 17353931]; USP15 (IntAct/BioGRID) [PMID 19615732]; USP8 (IntAct/BioGRID) [PMID 19615732]; USPL1 (IntAct/BioGRID) [PMID 19615732]; YWHAG (IntAct/BioGRID) [PMID 17353931]; ZNF655 (IntAct/BioGRID) [PMID 32296183].